SNARE complex disassembly
Drosophila melanogaster, Gene Ontology annotations

The disaggregation of the SNARE protein complex into its constituent components. The SNARE complex is a protein complex involved in membrane fusion; a stable ternary complex consisting of a four-helix bundle, usually formed from one R-SNARE and three Q-SNAREs with an ionic layer sandwiched between hydrophobic layers.

Identifier: GO:0035494
Parent terms: is a protein-containing complex disassembly; part of vesicle-mediated transport
Aspect: biological process
Evidence codes: IBA biological aspect of ancestor; IDA direct assay; IEA electronic annotation; ISS sequence or structural similarity

Genes annotated directly (4):
- alphaSnap (alpha Soluble NSF attachment protein): involved in, IDA PMID:12070132; IBA
- CG31495 (uncharacterized protein): involved in, IEA
- comt (comatose): involved in, IDA PMID:12070132; IEA
- Nsf2 (N-ethylmaleimide-sensitive factor 2): involved in, IEA; ISS
